negative regulation of telomere maintenance via telomere lengthening
Bos taurus, Gene Ontology annotations

Any process that stops, prevents or reduces the frequency, rate or extent of telomere maintenance via telomere lengthening.

Identifier: GO:1904357
Synonyms: down regulation of telomere maintenance via telomere lengthening; down-regulation of telomere maintenance via telomere lengthening; downregulation of telomere maintenance via telomere lengthening
Parent terms: is a negative regulation of telomere maintenance; is a regulation of telomere maintenance via telomere lengthening
Regulates: negatively regulates telomere maintenance via telomere lengthening
Child terms with annotated genes: negative regulation of telomere maintenance via telomerase (10)
Aspect: biological process
Evidence codes: IEA electronic annotation

Genes annotated directly (3):
- ERCC4 (ERCC excision repair 4, endonuclease catalytic subunit): involved in, IEA
- SLX4 (SLX4 structure-specific endonuclease subunit): involved in, IEA
- TNKS2 (tankyrase 2): involved in, IEA

Further genes annotated to more specific terms (10):
- EXOSC10 (exosome component 10)
- CTC1 (CST telomere replication complex component 1)
- PIF1 (PIF1 5'-to-3' DNA helicase)
- ACD (ACD shelterin complex subunit and telomerase recruitment factor)
- TEN1 (TEN1 subunit of CST complex)
- POT1 (protection of telomeres 1)
- NAT10 (N-acetyltransferase 10)
- TINF2 (TERF1 interacting nuclear factor 2)
- HNRNPA1 (heterogeneous nuclear ribonucleoprotein A1)
- DCP2 (decapping mRNA 2)
